Experiment (factor, cell type, genome): YY1 HCT116 HG19
Species: Homo sapiens
Database: ChEA3, ENCODE ChIP-seq library
Content: genes bound by the factor in one ENCODE ChIP-seq experiment

Putative targets (1005):
POLB, AFMID, ERCC8, EMC2, BET1, PPIL4, EPRS1, KLHL20, POLR1F, GINS1, AKAP9, MKNK2, GABPB2, BTBD2, ZC3H18, EHD1, TPD52L1, NUP43, SPTAN1, METTL18, AAGAB, MIGA1, EGR1, TAF1D, COBLL1,
RPL21P28, MAGOHB, PPP4R3B, YTHDF1, CDKN1B, TAB1, THAP10, CYB5B, EZR, TRMT61B, ACOX3, FAM86DP, NOLC1, CPNE1, BCL7B, HSF1, HDHD2, SPNS1, NDUFA7, AMN1, EPS15L1, RABGGTB, ZSCAN9, HADHA, PLAAT3,
YDJC, PRKCI, TSR2, MED28, LEMD3, SEC62, SLTM, SRP72, MARCHF7, NUP133, CD46, MON2, TUFM, LRATD2, CCDC40, CSNK1A1, EXOSC4, SURF2, ZNF562, ACTR3, IBTK, MRPL47, FRA10AC1, ZBBX, PSMG3,
GGA2, XYLT2, NPM3, NDUFAB1, CEP72, NOM1, NLRX1, IQCH, MRFAP1L1, SLC35A2, PTPN18, DFFB, TRIP4, RPLP0, COX5A, POLR2D, LINS1, ADH5, FBXL5, RPL18A, FAM86EP, ING5, ERCC3, GLRX3, KLHL26,
KLC1, COQ3, ALG5, ELL, RPL35A, ASB3, CFAP65, MED16, TMED9, UHRF2, ABHD12, AEBP2, TBC1D19, ARNT, BOLA3, GNAL, SBNO2, CSE1L, MAP3K4, ZNF17, RPL7, RARS1, CDC26, ALG1, SC5D,
PDS5B, VTRNA1-1, RDH14, SEC23A, ZDHHC12, CASC2, SLC15A4, POFUT3, PCCA, NOL10, USP4, DEK, CPD, ARPP19, TIMM8B, TAPT1, ZNF317, TMBIM6, SNRNP27, RALGAPA1, CWF19L2, LTO1, CSTF3, PCNX1, MAP2K5,
KLC4, ADPGK, PIP4K2C, RSAD1, RBM14, ZNF354B, PIGL, WDHD1, RSRC1, WDR55, PPM1B, JUNB, MORC4, PDCD5, ZDHHC3, MORC3, MCPH1, NT5C2, SNHG7, SLC7A5, PSMG4, PTCD1, CLEC16A, MRPL42, PELI1,
MIR4442, COMMD2, PRKCSH, BORCS5, PRELID1, HSPE1, LRGUK, RRAGB, SF3A3, MRPL51, GATD1, LIN52, POLQ, LYPLAL1, NUDT3, ELP4, ANKFY1, ZNF14, PKN2, PARL, ANKRD39, PNRC2, SEM1, SMCR8, COX20,
MPND, NDOR1, UBR4, LRRC47, MRPS18A, NEAT1, VTRNA1-3, LSM11, TEX9, RAD9B, RWDD3, HOOK2, PSMA3-AS1, ATP5ME, IDE, ZC3HAV1L, CPSF6, MCEE, EMC6, SNHG5, PNPLA6, LIG4, DDX59, ZFYVE26, TMEM101,
SMG5, CCDC71, SMARCC2, H4C5, CNNM3, NDUFB11, ZNF594, YIPF3, NEDD4, RCHY1, TFRC, HASPIN, DDX3X, EDC3, BIRC5, CSKMT, PECR, UBALD1, GEM, PON2, COA7, GLOD4, METTL2A, VMA12, POLRMT,
MTTP, IDH3B, CCAR1, CWC27, MRPS30, NIP7, DHX15, PCIF1, KAT6A, SMURF2, SPC25, SVIP, WDR4, SNRPD1, RBM15B, XPR1, GNPTG, NTHL1, NAA50, USP11, RBSN, SSBP1, THADA, ST20, NARS1,
PEX26, SOCS4, PRMT5, EDF1, STAG1, GTF2H5, NSRP1, RSPRY1, PKD2, PIGG, MIR3928, CCT8, REPS1, POP5, CSNK2A1, FNDC3A, TBCD, PCM1, AQR, POLR1C, SBF1, RPS10, CCDC180, METTL23, RANBP2,
ATL2, MBTPS2, ERCC4, LGALS8-AS1, PRPF4, IPO11, FIG4, DRC4, COMMD1, NUDT13, HSPE1-MOB4, DGCR2, POLG, ERI1, DNTTIP2, RGS10, KARS1, TEFM, NFATC2IP, MAPK6, LSM3, ATRN, HTT, TCF12, TNKS,
WBP11, RNF115, PPP1R7, LLGL2, ZNF655, CCND1, RBM12, TMEM134, CCNL2, TAOK2, PIN4, POLR2J4, EIF3L, CCDC28A, GTF2H3, MRPL54, GPBP1, GLYR1, MRPL55, ELP2, RPS19BP1, ABHD10, OSGIN1, SRP68, WDR48,
BSPRY, RBM8A, RUVBL2, ZNF8, TBCC, MAP2K4, KCTD18, RPS6KB1, ZNF621, TPK1, ETAA1, RNF166, SDHAF2, RPL14, QRSL1, KCTD5, ABT1, CCT4, GOLPH3, SCARNA2, GLO1, DNAJC13, MRPS14, CNOT3, RTL6,
BCL7C, ZW10, RPS27, ZNF862, E2F3, IMP3, SFPQ, AP2M1, CYB561D1, POLR2M, NDUFAF4, ASL, LRRC59, PPP4R2, ECI1, MORN1, NCOR1, PSMC1, UBE2Z, CCNK, RPL41, U2SURP, RPL26L1, TYW5, FTL,
RNF13, BBS10, PSMD10, OSBPL11, EXOSC6, ETHE1, ACSF3, AXL, RBPJ, EIF4A3, SIAH1, OGFRL1, COASY, RPP40, CDK9, ZNF786, MTERF4, ZCCHC3, DPCD, INTS5, ACD, GOLGA4, PEX19, ATPAF2, CAPZA2,
FAHD2A, ZNF25, SMG8, RPS20, PLEKHM3, SGMS1, INKA2, STXBP2, DYNLL1, ARF1, RBM4B, MRPS2, EPHA1, POLD3, PSMC6, EIF4H, STYX, MTMR8, AP1G1, NUP188, HADHB, ERGIC2, PCNX2, DRG2, FBXL9P,
BUB1B, ZNF573, KLHL36, SKAP2, TOMM22, DPH1, THAP7, ZNF180, PPP6R2, TMEM231, PPWD1, U2AF1, MRPS7, UQCRC1, RAD54L, TRAK2, FAM234B, UBE2W, ING3, ZNF207, STX18, RPL38, MRPS18C, ZNF839, ZNF561,
LAMTOR2, KPNA6, EIF3G, ZFP37, PSMB7, TP53, POLR3E, VPS13D, ZNF384, DBT, ZFAND1, ACBD3, CCNT2, PRPF8, RNF185, PDF, BPNT1, GGCX, IBA57, UBFD1, SBDSP1, AMD1, PSMD11, OIP5-AS1, C2CD5,
EPN2, RPS10-NUDT3, VPS8, GET3, SNRPA1, UBOX5, HPS4, MIR564, MRPL15, NDUFA9, AKAP10, CCDC117, PEX12, SRRD, EXOC2, GATC, BRIX1, FASTKD1, SLC25A5, BCL2L13, IGHMBP2, MITD1, DGAT1, INTS8, METAP2,
PA2G4, VPS25, SACM1L, KLHL8, FZD1, ACTR3B, E2F6, RPP30, B4GALT7, VCPKMT, RTN4IP1, QRICH1, TBCE, EPHA2, HIF1AN, DARS2, ZNHIT3, LAMP1, PRKDC, PRRC1, RAB1B, DDX51, XTBD1, TOR1A, UROD,
LARP4, ZNF277, TMBIM1, SNAPC3, CHMP6, ALKBH4, ACP1, ZNF767P, NDUFV2, DDX23, DCTN6, BAIAP2, MCCC1, ISCU, TUT1, IRAK1, TMEM234, MPI, RPS3, MRPS22, NIPA2, WSB1, SRRM2, MRM2, FBXO24,
THAP6, ZNF776, H2AC20, NOSIP, GATB, NDUFS8, TRIAP1, OPN3, CHD2, ATG4A, TMPO, ING4, PPP1R15A, NEURL2, PET117, TJAP1, MIR1281, LOH12CR2, ADAM19, PIH1D1, UBAC2-AS1, PTPRG, SAE1, MYL6B, FAM149B1,
MEAF6, PPP1R8, TMEM33, CHD8, CCDC159, FAM86C1P, CCDC71L, KMT2B, PSMD4, CCDC69, HP1BP3, PRP4K, GET4, SNW1, MARK3, WDR91, CEBPZ, ZNF559-ZNF177, N4BP2L2, PAK2, CCT6A3P, FOXA3, RPL36, SIRT6, ZNF212,
IFT80, SELENOK, CBX1, ATG16L1, AP2B1, R3HCC1, ITCH, VPS11, MAP1LC3B, QARS, CNIH4, ZNF230, ATP5MF, NUCLEOLIN, RAB21, TUBGCP3, NDUFAF1, SAR1B, ANKRD13C, ATP5MC3, ZNF586, CDK2AP1, PPP2CB, MYC, UBB,
NLE1, MED21, MRPL50, RBM34, PIN1, APOOL, CPSF1, FAM3A, MRPL40, DMWD, TMEM179B, NPLOC4, BMP4, GPATCH4, ADSS1, XXYLT1, CSNK1G2, SIVA1, ALG13, SELENOO, DDX46, CEP20, RPL10, SCAF1, POFUT2,
HEBP2, PCID2, PRR14L, WDFY1, FANK1, MED15, TERF2, CDK5RAP1, PUS3, USP6NL, ECD, TRPT1, GEMIN4, TUT4, MDM4, IDH3G, SNAP25, LMNB2, DPH7, ZFYVE1, PIAS3, MTF2, PHOSPHO2, ALG11, SNRNP40,
MIX23, ZFAND3, LMAN2L, MARCHF6, RPL7A, NUDT22, CYB5D2, CALCOCO1, PRMT7, SCFD1, INTU, DUSP11, SLC7A6OS, ZSWIM6, VPS53, PDRG1, TTC31, MDH2, ENTPD5, NOB1, NFAT5, TXNDC9, TBC1D14, PDPK1, PRKAB2,
LSM7, MRPL28, RPL21, MRPL30, GEMIN7, INTS12, PREB, CRADD, RPL24, COMMD9, DDX52, MED4, EXD3, LARS2, ZNF707, SPATA20, TAF2, PKM, VPS72, SLC25A4, MCIDAS, MIER2, AXIN1, KDM8, USP15,
TRNAU1AP, RBM41, FBXW5, NUDT21, TMEM203, ECH1, BUB3, MRPL21, TRMT10A, SNU13, CBR4, THOC2, MINDY4, E2F8, CRAMP1, NDUFA12, MRPL32, FBXO22, TWF1, ZNF764, PSMB6, RGS5, RNF114, VPS36, ULK2,
MRPL11, ANP32E, ACTR2, FHIT, EIF2S3, KRR1, NAPB, CENPBD1P, EIF5A, BLOC1S4, FAF2, CENPL, PRDX6, ZBTB11, ZNF668, PPP1R12B, SNX17, PICK1, PRRC2C, KDM2A, MRPL39, CUL2, TACO1, GIT2, L3MBTL2,
SH3RF1, RPL22L1, SMARCAL1, COX16, RPL34, STK25, NDUFA5, UBE2J2, SNX13, GOSR1, RAB9A, GK5, KLHDC2, CDK5RAP2, METTL3, KLHL11, SAAL1, AP1M2, ZNF408, MRPL36, H3C1, PDCD2L, MRPS16, DPY19L4, SIRT4,
H2AZ1, UBXN4, AHCYL1, NMT1, GEMIN5, ALCAM, CCDC150, TSFM, SUPT5H, RAD23B, MRPL46, SNRPF, MAPK14, AK9, EXOSC7, SDAD1, KIF22, FN3KRP, DUS1L, MCM4, CRK, GALM, CYP4V2, TMCO1, EXOSC1,
SURF6, ATP5MF-PTCD1, PAPOLG, JMJD6, NISCH, RANBP10, SNHG1, MTERF1, TOR1B, UBA3, KIAA1191, RFT1, NDUFA6, AFG2A, ICMT, DGKD, TMEM42, MRPS27, ZNF226, OSBPL5, DDA1, C1QL4, STK36, FADS1, MTIF2,
METTL2B, ENDOD1, RNF207, ENO1-AS1, SELENOT, IP6K1, COMT, NXF1, NECAP1, GXYLT1, NUDT6, PLPP6, RBM28, SAFB2, GRSF1, SAP30BP, ATP6AP1, AARS2, WDR13, LIN7C, ORC3, BBS1, NCAPH2, VPS41, COPS4,
FTO, SNRPB2, LYSMD1, NOC2L, PSMG3-AS1, TRAP1, TIMM17A, TCP1, DIP2B, SLC25A3, RRP36, ZNF197, AP2S1, MIEF1, KTI12, BAG4, DYNC1LI2, MIS18A, TMEM135, ATR, ATE1, CAB39L, N4BP1, SPEF2, MKKS,
GEMIN6, ATP13A1, CCDC12, SNX15, RICTOR, PEX7, APBB2, PRPF40A, PTAR1, SUV39H2, ERO1B, NCOA3, GFUS, SRP19, PPIH, GPKOW, OMA1, TTC4, HSD17B4, CPEB3, WDR31, MAEA, PKIG, BTBD7, EEF1E1,
TCEA1, UTP6, XRRA1, BSDC1, TCTN2, RAB22A, BOLA1, ZCCHC4, TUBB4B, JPX, PDZD9, GOT2, KIF20B, WDR24, SEPTIN7P2, MCTS1, XPO7, FBXO28, NMNAT1, RARS2, MANEAL, TERC, MYBBP1A, NOP56, DR1,
RBM19, AGPS, CNP, COPS2, CRCP, APC, FBXL6, EIF2B1, HMGCL, NKAPP1, LETM1, PPIE, RRP7BP, PSMB4, SPPL2B, CD2BP2, ZSWIM1, UBR3, MPHOSPH10, CHD4, RBM14-RBM4, WAPL, NAF1, PUF60, ATG4D,
TMEM167B, PLPBP, CHCHD1, KIAA1586, SEC23IP
